# plasma membrane phospholipid scrambling

Organism: Sus scrofa
Source: Gene Ontology annotations
Aspect: biological process
Evidence codes: IBA biological aspect of ancestor; IEA electronic annotation

The movement of a population of phospholipid molecules from one leaflet of the plasma membrane bilayer to the opposite leaflet, resulting in loss of lipid asymmetry and surface exposure of phosphatidylserine (PS) and phosphatidylethanolamine (PE).

Genes annotated directly (3):
- PLSCR3 (phospholipid scramblase 3): involved in, IEA; IBA
- PLSCR5 (phospholipid scramblase family member 5): involved in, IEA; IBA
- PLSCR4 (phospholipid scramblase 4): involved in, IEA; IBA

Genes annotated directly: involved in, IEA (10):
SERINC5, CLPTM1L, TMEM63B, P2RX7, ANO3, TMEM41B, ATG9B, ANO4, ATG9A, PLSCR1

Further genes annotated to more specific terms (5):
- XKR4 (XK related 4)
- XKR7 (XK related 7)
- TRPC5 (transient receptor potential cation channel subfamily C member 5)
- XKR6 (XK related 6)
- XKR8 (XK related 8)

Identifier: GO:0017121
Synonyms: PL scrambling
Parent terms: is a plasma membrane organization; is a phospholipid translocation
Child terms with annotated genes: calcium activated phospholipid scrambling (1); phosphatidylserine exposure on apoptotic cell surface (6)
